CYTIP (Homo sapiens): relations recorded in MSigDB transcription factor motif sets

CYTIP has its expression controlled by CBFA2T2; CBFA2T3; RUNX1; ZEB1.